# NUBPL

Organism: Homo sapiens
Source: miEAA, NPInter mature

microRNAs (21):
hsa-miR-1-3p, hsa-miR-127-3p, hsa-miR-1270, hsa-miR-1297, hsa-miR-1825, hsa-miR-2052, hsa-miR-206, hsa-miR-26a-2-3p, hsa-miR-26b-3p, hsa-miR-3176, hsa-miR-361-3p, hsa-miR-369-3p, hsa-miR-412-3p, hsa-miR-455-3p, hsa-miR-486-3p, hsa-miR-570-3p, hsa-miR-577, hsa-miR-590-3p, hsa-miR-613, hsa-miR-620, hsa-miR-655-3p
